# gga-miR-12220-3p

Organism: Gallus gallus
Source: miRDB v6.0
Method: targets predicted by MirTarget, scored from 50 to 100; a score above 80 is most likely real

Predicted targets, score 80 to 90 (9):
ANGPTL7, AQP5, CCNK, LOC770277, SHISA6, SLCO3A1, SPRTN, TAOK1, TRIM67

Predicted targets, score 90 to 100 (2):
AFF4, PGBD5

Transcript models since retired from RefSeq, score 80 or more (1):
- XM_015294063
